# adenyl ribonucleotide binding

Organism: Macaca mulatta
Source: Gene Ontology annotations
Aspect: molecular function
Further genes annotated only to more specific terms: 1234
Evidence codes: IEA electronic annotation

Binding to an adenyl ribonucleotide, any compound consisting of adenosine esterified with (ortho)phosphate or an oligophosphate at any hydroxyl group on the ribose moiety.

Genes annotated directly (1):
- ATP5F1A (ATP synthase F1 subunit alpha): enables, IEA

Identifier: GO:0032559
Parent terms: is a adenyl nucleotide binding; is a purine ribonucleotide binding
Child terms with annotated genes: ATP binding (1202); AMP binding (8); cAMP binding (17); ADP binding (26); 3'-phosphoadenosine 5'-phosphosulfate binding (4); 2',3'-cyclic GMP-AMP binding (2)
